GO term: cell fate commitment
Species: Homo sapiens
Database: Gene Ontology annotations
Description: The cellular developmental process by which a cell establishes the intrinsic character of a cell or tissue region irreversibly committing it to a particular fate.
Identifier: GO:0045165
Parent terms: is a cellular developmental process; part of cell differentiation
Child terms with annotated genes: cell fate specification (54); cell fate determination (20); osteoblast fate commitment (1); B cell lineage commitment (2); T cell lineage commitment (21); mesenchymal cell fate commitment (1); glial cell fate commitment (3); eosinophil fate commitment (2); muscle cell fate commitment (14); cell-cell signaling involved in cell fate commitment (2); myoblast fate commitment (3); neuron fate commitment (25); stem cell fate commitment (5); asymmetric neuroblast division (6); cell fate commitment involved in pattern specification (3); cell fate commitment involved in formation of primary germ layer (16); cardiac cell fate commitment (10); epithelial cell fate commitment (10)
Aspect: biological process
Evidence codes: IBA biological aspect of ancestor; IEA electronic annotation; ISS sequence or structural similarity

Genes annotated directly (3):
- PROX1 (prospero homeobox 1): involved in, IEA
- PROX2 (prospero homeobox 2): involved in, IEA
- SHH (sonic hedgehog signaling molecule): involved in, IEA

Genes annotated directly: involved in, IBA (30):
- GATA1 (GATA binding protein 1)
- GATA2 (GATA binding protein 2)
- GATA3 (GATA binding protein 3)
- GATA4 (GATA binding protein 4)
- GATA5 (GATA binding protein 5)
- GATA6 (GATA binding protein 6)
- PRDM1 (PR/SET domain 1)
- PRDM11 (PR/SET domain 11)
- SOX13 (SRY-box transcription factor 13)
- SOX5 (SRY-box transcription factor 5)
- SOX6 (SRY-box transcription factor 6)
- WNT1 (Wnt family member 1)
- WNT10A (Wnt family member 10A)
- WNT10B (Wnt family member 10B)
- WNT11 (Wnt family member 11)
- WNT16 (Wnt family member 16)
- WNT2 (Wnt family member 2)
- WNT2B (Wnt family member 2B)
- WNT3 (Wnt family member 3)
- WNT3A (Wnt family member 3A)
- WNT4 (Wnt family member 4)
- WNT5A (Wnt family member 5A)
- WNT5B (Wnt family member 5B)
- WNT6 (Wnt family member 6)
- WNT7A (Wnt family member 7A)
- WNT7B (Wnt family member 7B)
- WNT8A (Wnt family member 8A)
- WNT8B (Wnt family member 8B)
- WNT9A (Wnt family member 9A)
- WNT9B (Wnt family member 9B)

Genes annotated directly: involved in, ISS (7):
BMP2 FGFR2 GAS1 PPARG SMAD2 SOX8 TAL1

Further genes annotated to more specific terms (124):
- POU4F1 (POU class 4 homeobox 1)
- APC (APC regulator of Wnt signaling pathway)
- LEO1 (LEO1 component of Paf1/RNA polymerase II complex)
- LOC110091768 (uncharacterized LOC110091768)
- GSC (goosecoid homeobox)
- CYP26B1 (cytochrome P450 family 26 subfamily B member 1)
- FOXP3 (forkhead box P3)
- EPAS1 (endothelial PAS domain protein 1)
- TBX15 (T-box transcription factor 15)
- TBX6 (T-box transcription factor 6)
- NRP1 (neuropilin 1)
- RBPJ (recombination signal binding protein for immunoglobulin kappa J region)
- IRF4 (interferon regulatory factor 4)
- NOTCH4 (notch receptor 4)
- LMO4 (LIM domain only 4)
- TBR1 (T-box brain transcription factor 1)
- EPOP (elongin BC and polycomb repressive complex 2 associated protein)
- BATF (basic leucine zipper ATF-like transcription factor)
- PDPN (podoplanin)
- TGFBR1 (transforming growth factor beta receptor 1)
- CTR9 (CTR9 component of Paf1/RNA polymerase II complex)
- TBX18 (T-box transcription factor 18)
- SIX2 (SIX homeobox 2)
- POU3F2 (POU class 3 homeobox 2)
- MYF6 (myogenic factor 6)
- TCF7L2 (transcription factor 7 like 2)
- EYA2 (EYA transcriptional coactivator and phosphatase 2)
- CHRD (chordin)
- EDNRA (endothelin receptor type A)
- SOCS3 (suppressor of cytokine signaling 3)
- MIR125A (microRNA 125a)
- MTOR (mechanistic target of rapamycin kinase)
- CTSL (cathepsin L)
- TEAD3 (TEA domain transcription factor 3)
- LY9 (lymphocyte antigen 9)
- TRIM15 (tripartite motif containing 15)
- TBX21 (T-box transcription factor 21)
- POU5F1 (POU class 5 homeobox 1)
- MYL2 (myosin light chain 2)
- SOX17 (SRY-box transcription factor 17)
- MYT1L (myelin transcription factor 1 like)
- IL6R (interleukin 6 receptor)
- TBX1 (T-box transcription factor 1)
- DLL1 (delta like canonical Notch ligand 1)
- PAX6 (paired box 6)
- RTF1 (RTF1 homolog, Paf1/RNA polymerase II complex component)
- SLAMF6 (SLAM family member 6)
- WT1 (WT1 transcription factor)
- SMAD4 (SMAD family member 4)
- SCART1 (scavenger receptor family member expressed on T cells 1)
- DOCK7 (dedicator of cytokinesis 7)
- HES5 (hes family bHLH transcription factor 5)
- RARA (retinoic acid receptor alpha)
- ISL1 (ISL LIM homeobox 1)
- TBX19 (T-box transcription factor 19)
- SPN (sialophorin)
- MESP1 (mesoderm posterior bHLH transcription factor 1)
- RHOA (ras homolog family member A)
- JAG2 (jagged canonical Notch ligand 2)
- TM2D3 (TM2 domain containing 3)
- NTF4 (neurotrophin 4)
- IL6ST (interleukin 6 cytokine family signal transducer)
- JAK1 (Janus kinase 1)
- JAG1 (jagged canonical Notch ligand 1)
- RAB10 (RAB10, member RAS oncogene family)
- TBX22 (T-box transcription factor 22)
- SOX9 (SRY-box transcription factor 9)
- ATOH7 (atonal bHLH transcription factor 7)
- ZFPM1 (zinc finger protein, FOG family member 1)
- TBX3 (T-box transcription factor 3)
- KLF4 (KLF transcription factor 4)
- DHH (desert hedgehog signaling molecule)
- MNX1 (motor neuron and pancreas homeobox 1)
- FGF13 (fibroblast growth factor 13)
- ID2 (inhibitor of DNA binding 2)
- TOX (thymocyte selection associated high mobility group box)
- DLL4 (delta like canonical Notch ligand 4)
- MGA (MAX dimerization protein MGA)
- EDN1 (endothelin 1)
- TBX10 (T-box transcription factor 10)
- IHH (Indian hedgehog signaling molecule)
- NOTCH2 (notch receptor 2)
- MYF5 (myogenic factor 5)
- SPTBN4 (spectrin beta, non-erythrocytic 4)
- TBX4 (T-box transcription factor 4)
- EOMES (eomesodermin)
- NANOG (Nanog homeobox)
- HOXA11 (homeobox A11)
- TBX20 (T-box transcription factor 20)
- OLIG2 (oligodendrocyte transcription factor 2)
- PAX2 (paired box 2)
- MIR19B1 (microRNA 19b-1)
- SLAMF8 (SLAM family member 8)
- ATOH1 (atonal bHLH transcription factor 1)
- APC2 (APC regulator of Wnt signaling pathway 2)
- TBX5 (T-box transcription factor 5)
- FOXI3 (forkhead box I3)
- IL6 (interleukin 6)
- ASCL1 (achaete-scute family bHLH transcription factor 1)
- NR2F2 (nuclear receptor subfamily 2 group F member 2)
- MEF2C (myocyte enhancer factor 2C)
- TCF3 (transcription factor 3)
- POU6F2 (POU class 6 homeobox 2)
- MYOG (myogenin)
- PAF1 (PAF1 component of Paf1/RNA polymerase II complex)
- ARHGEF2 (Rho/Rac guanine nucleotide exchange factor 2)
- ISL2 (ISL LIM homeobox 2)
- CDC73 (cell division cycle 73)
- FOXN1 (forkhead box N1)
- DSCAML1 (DS cell adhesion molecule like 1)
- SH3PXD2B (SH3 and PX domains 2B)
- MCL1 (MCL1 apoptosis regulator, BCL2 family member)
- FOXA2 (forkhead box A2)
- SERTM2 (serine rich and transmembrane domain containing 2)
- MIAT (myocardial infarction associated transcript)
- TBX2 (T-box transcription factor 2)
- FOXN4 (forkhead box N4)
- MYOD1 (myogenic differentiation 1)
- ACVR1 (activin A receptor type 1)
- IFRD1 (interferon related developmental regulator 1)
- PRDM12 (PR/SET domain 12)
- TBXT (T-box transcription factor T)
- SOX2 (SRY-box transcription factor 2)
- STAT3 (signal transducer and activator of transcription 3)
